# heterochromatin (GO:0000792)

Organism: Saccharomyces cerevisiae
Source: YeastEnrichr library GO Cellular Component 2018
Set type: genes annotated to a Gene Ontology cellular component

Genes (16):
UTP8, RAD6, HST4, FOB1, SPT4, SPT5, UTP9, NAN1, UTP5, NSI1, SIR2, UTP10, UTP15, SIR3, FUN30, HMO1
